# TP73 (tumor protein p73)

Organism: Homo sapiens
Source: TFLink, small- and large-scale evidence

Targets (2537):
A1BG, AAMDC, AAR2, ABCA5, ABCB4, ABCB5, ABCB6, ABCB9, ABI3BP, ABLIM1, ACAA1, ACAD11, ACADL, ACADM, ACAT2, ACOT6, ACOX1, ACP1, ACP3, ACSBG1, ACSF3, ACTA2, ACTN1, ACTR1A, ACTR3B,
ACTR8, ACYP2, ADA, ADAMTS1, ADAMTS10, ADAMTS3, ADCY7, ADCY9, ADD3, ADGRE2, ADGRF5, ADGRG1, ADGRV1, ADIG, ADORA2B, ADRA1A, AEBP2, AEN, AFF1, AGAP3, AGBL4, AGBL5, AGFG1, AGGF1, AGO2,
AGPAT3, AGPS, AGTR2, AHCYL2, AIG1, AK5, AK8, AKAP6, AKR1B10, AKT1S1, ALDH1A3, ALDH3A1, ALDH3A2, ALDH3B1, ALDH4A1, ALG6, ALKBH2, ALKBH6, ALPK1, AMACR, AMD1, AMOTL1, AMZ2, ANAPC4, ANGEL2,
ANGPT1, ANGPTL1, ANGPTL4, ANK1, ANKFY1, ANKH, ANKLE2, ANKMY2, ANKRA2, ANKRD10, ANKRD13C, ANKRD18A, ANKRD27, ANKRD37, ANKRD40, ANKRD49, ANKRD65, ANKUB1, ANO2, ANO4, ANOS1, ANTXR2, ANXA11, ANXA2, AOPEP,
AP1G1, AP2A1, AP2S1, AP3D1, AP4M1, AP5Z1, APAF1, APBB2, APEH, APH1B, APLF, APOBEC3H, APOD, APOL2, APOO, APPL1, APPL2, AQP10, AQP2, AQP3, ARAP1, AREL1, ARFGAP3, ARGLU1, ARHGAP25,
ARHGAP26, ARHGAP32, ARHGAP5, ARHGEF12, ARHGEF16, ARHGEF38, ARID1A, ARID1B, ARIH2, ARK2C, ARL1, ARL4A, ARMH3, ARPC1A, ARPP19, ARRDC3, ARSK, ARVCF, ASAP1, ASB1, ASB2, ASB7, ASCC1, ASF1B, ASL,
ASNS, ASTN2, ATAD2B, ATAD3A, ATF3, ATF7, ATF7-NPFF, ATF7IP, ATG101, ATG14, ATL1, ATOH8, ATOSA, ATP13A1, ATP1B3, ATP2A2, ATP2B4, ATP5F1A, ATP5MF, ATP5MF-PTCD1, ATP6V0A1, ATP6V1D, ATP8A1, ATP8B4, ATP9B,
ATPAF2, ATRAID, ATXN1L, ATXN2L, AURKA, AVL9, AXDND1, AXIN2, AXL, B3GALT1, B3GNT8, B4GALT3, B9D1, BABAM1, BACE1, BACH2, BAIAP2, BANF1, BATF3, BAX, BAZ1A, BAZ1B, BBC3, BBOX1, BCAP31,
BCAR3, BCAS2, BCAS3, BCAT2, BCL10, BCL6, BCL9L, BCLAF3, BDH1, BDNF, BEST3, BICD2, BICRAL, BIN1, BIRC5, BIRC6, BIVM, BLOC1S5, BLOC1S5-TXNDC5, BMAL1, BMF, BMP1, BMP4, BMP7, BMPR1A,
BNC2, BNIP1, BNIP2, BOD1L1, BPIFB2, BRCA1, BRCA2, BRD7, BRD8, BRI3, BRINP2, BRIX1, BRMS1, BRPF3, BRWD1, BSCL2, BSG, BST2, BTBD8, BTF3, BTG4, BTN2A2, BTN3A2, BTNL8, BTRC,
BYSL, BZW2, C12orf76, C14orf180, C15orf61, C18orf32, C18orf54, C19orf38, C19orf44, C19orf53, C1D, C1orf105, C1orf167, C1orf185, C1S, C21orf58, C22orf31, C2CD2L, C2CD5, C2orf42, C2orf68, C5AR1, C5orf24, C6orf62, C6orf89,
C7orf57, CA12, CAAP1, CAB39L, CABIN1, CABLES1, CACNA1D, CACNB4, CACUL1, CALM1, CALM2, CALM3, CALR3, CAMK2D, CAMKMT, CAMP, CAMSAP2, CAMTA1, CAP1, CAPG, CAPN1, CAPN2, CAPN3, CAPZA2, CARD19,
CARD8, CASP6, CASTOR1, CASTOR3P, CATSPERB, CAV1, CBLL1, CC2D2A, CCAR2, CCDC12, CCDC146, CCDC177, CCDC24, CCDC30, CCDC51, CCDC57, CCDC59, CCDC6, CCDC61, CCDC81, CCDC88C, CCIN, CCL23, CCL27, CCM2,
CCNB1, CCND3, CCNG1, CCNG2, CCNJL, CCNT1, CCNY, CD109, CD14, CD177, CD274, CD2AP, CD2BP2, CD36, CD55, CD59, CD70, CD82, CDC123, CDC20, CDC25C, CDC37, CDC42EP3, CDC45, CDCA3,
CDCA7, CDHR2, CDIN1, CDK1, CDK12, CDK13, CDK14, CDK15, CDK17, CDK3, CDK5RAP2, CDK7, CDKAL1, CDKL3, CDKN1A, CDKN2D, CDKN3, CDR2, CDX4, CDYL, CEL, CELA3A, CENATAC, CENPK, CENPL,
CENPP, CENPQ, CEP104, CEP112, CEP120, CEP170B, CEP192, CEP250, CEP41, CEP68, CEP76, CEP83, CEP85L, CERS6, CES2, CETN3, CFAP251, CFAP263, CFAP61, CFAP96, CFDP1, CFP, CFTR, CGB7, CGRRF1,
CHD2, CHD8, CHERP, CHGA, CHKA, CHN2, CHP1, CHRNA6, CHRNG, CHST11, CHST12, CIAO2B, CIB2, CIMAP1C, CIMIP6, CIPC, CIRBP, CITED2, CKAP2, CKMT2, CLASP1, CLCA2, CLCA4, CLCN3, CLDN6,
CLEC2D, CLHC1, CLIC1, CLINT1, CLIP1, CLN3, CLP1, CLPB, CLPX, CLSPN, CLTC, CLU, CMBL, CMTR2, CNBD2, CNGB1, CNGB3, CNN3, CNOT3, CNOT4, CNST, CNTROB, COBLL1, COG2, COG3,
COG7, COIL, COL12A1, COL14A1, COL21A1, COL4A1, COL9A2, COMMD3, COMMD3-BMI1, COMMD6, COPS2, COPS4, COPS5, COPS6, COPS7A, COQ8B, CORO1C, COX18, COX19, COX20, COX6B2, CPEB4, CPN1, CPN2, CPNE1,
CPOX, CPQ, CPSF4, CPSF7, CRACD, CRACDL, CRADD, CREB3L4, CREBBP, CREBL2, CRLS1, CRNKL1, CROCC, CROT, CRPPA, CRYGB, CRYZ, CSDE1, CSNK1E, CSNK1G1, CSNK2A1, CSPP1, CSTF1, CSTF2T, CTBS,
CTDNEP1, CTHRC1, CTNNBIP1, CTSD, CTSZ, CUEDC1, CUEDC2, CUL3, CWC15, CXCL11, CYB561D2, CYB5D2, CYB5R4, CYBC1, CYGB, CYP2J2, CYP2R1, CYP3A7, CYP4X1, CYTH4, DAP3, DARS2, DAW1, DBNDD1, DBR1,
DCAF12, DCAF13, DCAF15, DCAF17, DCAF6, DCAF7, DCAKD, DCP1B, DCP2, DCUN1D3, DCUN1D5, DDAH1, DDB1, DDB2, DDHD2, DDOST, DDR1, DDX10, DDX41, DDX42, DDX55, DDX59, DEAF1, DEDD, DEFB129,
DENND1A, DENND1B, DENND2B, DENND2C, DENND4A, DENND5A, DEPTOR, DESI1, DET1, DFFA, DFFB, DGKA, DGKH, DGKZ, DHFR, DHPS, DHRS3, DHRSX, DHX16, DHX29, DHX35, DHX37, DHX8, DIAPH1, DIP2C,
DIPK2A, DKC1, DKK2, DLG5, DNAH3, DNAH6, DNAH8, DNAJB14, DNAJB6, DNAJC18, DNAJC2, DNAJC25, DNAJC25-GNG10, DNAJC6, DNAJC7, DNM2, DOCK6, DPAGT1, DPF1, DPH6, DPH7, DPP9, DPY19L4, DPY30, DRAM1,
DSCAM, DST, DTWD1, DUS3L, DUSP14, DUSP9, DUT, DYNC2I2, DYNLL1, DYRK2, E2F1, E2F7, E4F1, EBF2, EBI3, ECH1, EDA2R, EDDM13, EDN2, EEA1, EEF1A1, EFCAB3, EFCAB7, EFCAB8, EFL1,
EFNA3, EFNA5, EGFR, EGLN2, EGR2, EHD1, EHHADH, EHMT1, EID2, EIF1AD, EIF2AK3, EIF2B1, EIF2B2, EIF2B4, EIF2S1, EIF2S2, EIF3B, EIF3D, EIF3K, EIF4A2, EIF4G2, ELAC2, ELAVL4, ELF1, ELK3,
ELMO2, ELOVL1, ELP5, EMC10, EMCN, EMILIN1, EML1, EML2, EMP1, ENC1, ENDOV, ENO1, ENTPD6, EOLA1, EP300, EPAS1, EPHB4, EPHX2, EPS15L1, EPS8, EPS8L2, EPS8L3, ERAP2, ERBB4, ERCC1,
ERCC6L2, ERG28, ERGIC1, ERGIC2, ERH, ERI2, ERLIN2, ERP27, ESCO2, ESRP2, ESRRA, ETF1, ETNK1, ETV6, EVA1C, EVC2, EVI5L, EVL, EVPL, EVPLL, EXD1, EXD2, EXD3, EXOC3, EXOC3L2,
EXOSC2, EYS, F13A1, F8A1, FAABTP, FABP5, FADD, FAF1, FAM110D, FAM117A, FAM13C, FAM174A, FAM187B, FAM193A, FAM20A, FAM216A, FAM222B, FAM3B, FAM76B, FAM8A1, FANCA, FANCC, FANCL, FARP1, FAS,
FASN, FASTKD2, FASTKD4, FAT1, FAT3, FATE1, FAU, FBF1, FBLN1, FBLN2, FBXL18, FBXO27, FBXO28, FBXO32, FBXO36, FBXO48, FBXW4, FBXW7, FCHO1, FCHO2, FCN2, FCRLA, FCSK, FDPS, FDXR,
FEM1B, FER, FEZ1, FFAR4, FGF5, FGFR2, FHAD1, FILIP1L, FIP1L1, FIS1, FITM2, FIZ1, FKBP11, FKSG54, FLNA, FMN1, FNBP4, FNIP2, FNTA, FOXA1, FOXD2, FOXP2, FOXRED1, FOXRED2, FOXS1,
FRAS1, FRG1, FRMD1, FRMD3, FRMD4B, FRMD6, FRMD8, FRMPD2, FRYL, FSAF1, FSIP2, FST, FTO, FUZ, FXYD2, FXYD6, FYN, FZD1, FZR1, G3BP2, GABRE, GAD1, GADD45A, GADD45B, GALK2,
GALNS, GALNT3, GANC, GAPDH, GAR1, GARIN5A, GARNL3, GASK1B, GATC, GBA1, GCC1, GCSAM, GDF1, GDF10, GDF15, GDF5, GDF9, GDNF, GFM2, GGA3, GGCX, GHITM, GHR, GIMAP5, GIT1,
GIT2, GLB1L, GLB1L2, GLIPR1L1, GLIS1, GLMN, GLO1, GLUD1, GMCL1, GNAI1, GNAI2, GNAQ, GNG2, GNG5, GNL1, GNPAT, GOLGA1, GOLGA3, GOLGB1, GOLIM4, GOLPH3, GOLT1B, GOT1, GOT2, GPALPP1,
GPATCH2L, GPATCH4, GPBAR1, GPBP1, GPC1, GPC3, GPN3, GPR108, GPR132, GPR137, GPR142, GPR146, GPR15LG, GPR19, GPR22, GPR34, GPR55, GPR62, GPRASP2, GPRC5C, GPT2, GPX1, GREM2, GRHL3, GRK6,
GSE1, GSN, GSTA4, GSTK1, GTF2E1, GTF2H1, GTF3C2, GTF3C4, GTF3C6, GTPBP3, GUCD1, GULP1, GUSB, GYS1, H1-3, H1-5, H2AC12, H2AC7, H2BC11, H2BC26, H2BC4, H3C1, H4C1, HAAO, HACD1,
HACD2, HAGH, HAP1, HAPLN3, HAT1, HCFC1R1, HCLS1, HDAC4, HDAC5, HDDC3, HDHD5, HDLBP, HEATR1, HEATR6, HECTD4, HEG1, HEMK1, HENMT1, HEPH, HESX1, HEXA, HEXIM1, HEY2, HHIP, HIGD1A,
HILPDA, HINT3, HIPK2, HLA-A, HLCS, HM13, HMGA2, HMGB1, HMGCR, HMGN4, HMOX2, HNF4A, HNF4G, HNRNPA2B1, HNRNPA3, HNRNPD, HNRNPH1, HNRNPH3, HNRNPUL1, HOGA1, HOMER1, HOMEZ, HOPX, HOXD1, HPN,
HPS5, HRAS, HRCT1, HRH1, HROB, HS2ST1, HS6ST2, HSD11B1L, HSD17B12, HSD17B3, HSD17B4, HSDL2, HSF1, HSF2, HSP90AA1, HSPA1A, HSPA1B, HSPA4L, HSPB3, HSPB7, HSPB8, HSPD1, HSPE1, HSPE1-MOB4, HTATIP2,
HTD2, HUS1B, HYAL3, HYPK, ICAM4, ID3, IDH3G, IER3, IER5, IFI16, IFNA14, IFNAR1, IFNW1, IFRD1, IFT52, IFT56, IFT57, IFT74, IFTAP, IGF1R, IGF2BP3, IGSF21, IK, IKBKB, IL15RA,
IL19, IL20RA, IL34, IL37, IL40, IL6R, IL6ST, IL9R, IMP4, ING4, INO80B, INO80B-WBP1, INPP4B, INPP5B, INTS13, INTS2, IPO11, IQANK1, IQCN, IQGAP1, IRAG2, IRF2BP2, IRF6, IRF9, IRGQ,
IST1, ITFG1, ITGA3, ITIH4, ITPKA, ITPR1, ITPR2, ITPRID2, ITPRIP, ITSN1, IVL, JAG1, JAM3, JHY, JUNB, KALRN, KANSL1, KAT2A, KAT2B, KAT7, KATNB1, KAZN, KBTBD6, KCNA7, KCNAB1,
KCNC2, KCNG4, KCNIP2, KCNJ12, KCNJ15, KCNK2, KCNMA1, KCNN3, KCTD1, KCTD2, KDM1A, KDM4B, KDM4D, KEL, KHDC4, KIAA0319L, KIAA1143, KIAA1217, KIAA1671, KIAA1958, KIDINS220, KIF15, KIF20A, KIF20B, KIF22,
KIF25, KIF2C, KIF3A, KIF9, KIFC1, KIFC3, KIRREL1, KITLG, KLC1, KLF1, KLHDC10, KLHDC4, KLHDC7A, KLHDC8B, KLHDC9, KLHL18, KLHL20, KLHL7, KLRK1, KMT2E, KNTC1, KPNA1, KPNB1, KPTN, KRABD3,
KRCC1, KREMEN2, KRIT1, KRT25, KRT33B, KRT5, KRT6C, KRT75, KRT80, KRTAP13-4, KRTAP2-3, KRTAP2-4, KRTAP20-1, KRTAP6-1, KSR1, KSR2, LAD1, LAMA3, LAMB1, LAMTOR2, LAMTOR4, LAS1L, LATS2, LCE1B, LCE1E,
LCE3E, LCMT2, LCN15, LCTL, LDHA, LENG8, LFNG, LGALS8, LGMN, LGR5, LGSN, LHCGR, LHFPL7, LIAS, LIAT1, LIG1, LIMA1, LIMCH1, LINC03040, LITAF, LLGL2, LMO7, LNPEP, LOC400499, LONP2,
LPXN, LRBA, LRIG3, LRMDA, LRP2BP, LRP6, LRR1, LRRC28, LRRC49, LRRC58, LRRC8D, LRRFIP2, LRRK1, LSM4, LSP1, LSR, LTAP1, LTBP1, LTO1, LYPLAL1, LYRM1, LYZL4, LYZL6, LZTS2, MACF1,
MACROD2, MAD1L1, MAGEA2, MAGEA6, MAGI2, MAGOHB, MALRD1, MAMDC2, MAML3, MAN2C1, MANBA, MANBAL, MANF, MAP1A, MAP2K2, MAP3K13, MAP3K4, MAP3K7CL, MAP3K8, MAP4K1, MAP6D1, MAPDA, MAPK14, MAPK4, MAPK6,
MAPKBP1, MARCHF2, MARCHF7, MARK3, MARS1, MAST3, MAT2B, MB, MBD6, MBLAC2, MBTD1, MCC, MCCC2, MCFD2, MCM3AP, MCM7, MCM8, MCOLN3, MDC1, MDFI, MDH1B, MDH2, MDM2, MDM4, ME3,
MEAF6, MECR, MED12L, MED20, MED4, MEF2C, MEGF6, MESP1, MET, METTL13, METTL16, METTL17, METTL21A, METTL25, METTL3, METTL8, MEX3C, MFAP4, MFF, MFGE8, MFN1, MFN2, MFRP, MFSD1, MFSD11,
MGAM2, MGAT1, MGAT2, MGME1, MGRN1, MGST3, MICOS13, MICU1, MIDN, MIGA1, MKKS, MKLN1, MLH1, MLH3, MLLT6, MME, MMP15, MMS19, MMUT, MOB4, MOV10L1, MPC2, MPDZ, MPLKIP, MPP2,
MPP7, MPPE1, MPRIP, MR1, MRNIP, MROH2B, MRPL13, MRPL15, MRPL24, MRPL27, MRPL33, MRPL35, MRPL36, MRPL4, MRPL44, MRPL47, MRPL48, MRPL49, MRPL51, MRPS12, MRPS2, MRPS23, MRPS7, MRTFA, MS4A12,
MS4A5, MSH3, MSH5, MSL2, MSLN, MSN, MTA2, MTBP, MTERF2, MTF2, MTG2, MTHFD1, MTHFD1L, MTHFD2, MTHFD2L, MTMR10, MTMR8, MTOR, MTREX, MTUS1, MUC1, MUC17, MVB12A, MVK, MXRA8,
MYB, MYBPHL, MYC, MYCBPAP, MYG1, MYH9, MYL5, MYL6, MYLK, MYLK3, MYNN, MYO18A, MYO19, MYO1A, MYO3B, MYO7A, MYO9A, MYO9B, MYOF, MYOM1, MYOM2, MYORG, MYRF, NAA15, NAA16,
NAA80, NACC2, NAGK, NAGLU, NAPG, NAT9, NAV1, NAV2, NBL1, NCAPD2, NCAPD3, NCBP3, NCF4, NCOA2, NCOA6, NCOR2, NCS1, NDRG1, NDST1, NDUFA2, NDUFA5, NDUFAF5, NDUFAF8, NDUFB5, NDUFB9,
NDUFC1, NDUFS2, NDUFS6, NDUFS8, NDUFV1, NDUFV2, NDUFV3, NECAP2, NECTIN1, NECTIN4, NEDD4L, NEK10, NELL2, NEO1, NEXN, NFE2L2, NFKB1, NGRN, NHEJ1, NHERF1, NHS, NHSL1, NIBAN3, NINL, NIPSNAP3A,
NISCH, NKAPD1, NKTR, NLGN1, NLN, NLRC5, NMBR, NMRAL1, NMU, NNMT, NOL4L, NOL8, NOP10, NOS1AP, NOSIP, NOTCH1, NOXO1, NPC1, NPC1L1, NPRL2, NR1H2, NR1I2, NR2F6, NR4A2, NR5A2,
NR6A1, NREP, NRM, NRP1, NRTN, NRXN3, NSA2, NSMCE3, NTN4, NUBP2, NUDT3, NUDT5, NUFIP1, NUMA1, NUP35, NUP88, NUTM1, NWD1, NXN, OASL, ODR4, OGFOD3, OMD, OMG, OPA3,
OR10A6, OR1S2, OR2AE1, OR2D2, OR2T6, OR4X2, OR51A2, OR51B6, OR5B17, OSBP2, OSBPL10, OSBPL8, OSTC, OTUD7B, P2RY10, P3H2, P4HA3, PABIR1, PACRG, PAFAH2, PAGR1, PAK5, PAMR1, PANK1, PANX3,
PAPLN, PARD3B, PARN, PARP2, PARP6, PARS2, PARVB, PAXBP1, PAXIP1, PBX1, PCBP2, PCBP3, PCCA, PCCB, PCDH7, PCDHB3, PCLAF, PCM1, PCNA, PCNT, PCNX1, PCNX2, PCP4, PDAP1, PDCL,
PDCL3, PDE4D, PDE7A, PDE7B, PDGFC, PDK4, PDLIM1, PDLIM7, PDZD8, PECR, PEF1, PEMT, PEPD, PERP, PEX11B, PEX13, PEX26, PFAS, PFDN6, PFKL, PFKM, PGAM2, PGAM5, PGAP1, PGM3,
PGPEP1, PHF1, PHF12, PHF14, PHF20L1, PHF3, PHKA2, PHLDA3, PHLDB1, PHYKPL, PIDD1, PIERCE1, PIGA, PIGB, PIGBOS1, PIGC, PIGL, PIGO, PIGS, PIGT, PIGW, PIH1D2, PIK3C3, PINX1, PIP4P1,
PISD, PITPNM1, PKIB, PKM, PKN2, PKNOX1, PKP4, PLA2G12A, PLA2G6, PLAC8, PLB1, PLD1, PLEKHA6, PLEKHG1, PLEKHG2, PLEKHG3, PLEKHG4, PLEKHM1, PLK2, PLLP, PLS1, PLXNB1, PMAIP1, PMVK, PNISR,
POC5, POFUT4, POGLUT1, POLD2, POLDIP2, POLE4, POLH, POLI, POLK, POLM, POLN, POLR1G, POLR2A, POLR2B, POLR2I, POLR2M, POLR3E, POLR3G, POPDC3, POU2F3, PPA2, PPCS, PPFIBP1, PPFIBP2, PPIA,
PPIB, PPIL3, PPIL4, PPM1B, PPM1D, PPM1F, PPM1H, PPP1CA, PPP1R13L, PPP1R1B, PPP1R37, PPP1R3D, PPP2R5C, PPP4R2, PPP4R4, PPP5C, PPP6R1, PPTC7, PPWD1, PRB4, PRDM1, PRDM15, PRDX5, PRELID1, PRELID3B,
PREP, PREPL, PRICKLE3, PRIM2, PRKAA1, PRKAB1, PRKAG2, PRKAR2A, PRKCD, PRKCE, PRKCH, PRKCI, PRKD2, PRKD3, PRMT9, PROKR1, PRPF40B, PRPSAP1, PRPSAP2, PRR11, PRR14, PRR14L, PRR5L, PRRC1, PRRG2,
PRRX1, PRSS12, PRUNE2, PSKH2, PSMB5, PSMB9, PSMC2, PSMC3, PSMC3IP, PSMD13, PSMD6, PSMD7, PSMD8, PSMD9, PSME3IP1, PSME4, PSMG1, PSMG2, PSRC1, PSTPIP2, PTAFR, PTCD1, PTCH1, PTGES2, PTGES3,
PTGFRN, PTK2, PTPA, PTPN14, PTPN22, PTPRB, PTPRF, PTPRJ, PTPRM, PTPRO, PTRH2, PTS, PUM1, PUM3, PUS10, PYCR2, PYGB, QKI, QPCT, QTMAN, R3HDM1, RAB10, RAB11A, RAB11FIP3, RAB15,
RAB18, RAB27A, RAB27B, RAB2B, RAB30, RAB42, RAB43, RAB5IF, RAB7A, RABEPK, RABGAP1L, RABGEF1, RABGGTA, RABGGTB, RAC1, RACGAP1, RACK1, RAD1, RAD54B, RAG1, RALA, RALB, RANBP17, RANBP6, RAPGEF3,
RAPGEF5, RAPH1, RASSF4, RBBP5, RBM14, RBM22, RBM23, RBM25, RBM47, RBM6, RBMS1, RBP5, RBPJ, RCAN1, RCBTB2, RCC2, RDH5, RDM1, RECK, RECQL, REPS1, RERE, RETREG3, REV3L, REXO4,
RFC1, RFC4, RFX2, RFX3, RGR, RGS12, RGS16, RGS20, RGS7, RGS9, RGS9BP, RHBDD1, RHBDF2, RHBDL1, RHEB, RHOC, RHOF, RIC3, RIMBP3, RIN1, RIN2, RIOK3, RIOX1, RMDN2, RMND1,
RMND5B, RNASE6, RNASE7, RNASEH1, RNASEH2B, RNASEK, RNASEK-C17orf49, RND3, RNF139, RNF144B, RNF152, RNF187, RNF216, RNF217, RNF25, RNF43, RNF44, ROCK1, RPA2, RPAIN, RPH3AL, RPIA, RPL10A, RPL17, RPL17-C18orf32,
RPL18A, RPL19, RPL22, RPL27, RPL3, RPL31, RPL32, RPL36, RPL36AL, RPL6, RPL9, RPLP2, RPP14, RPS12, RPS15A, RPS18, RPS19, RPS26, RPS27, RPS27A, RPS27L, RPS6KA1, RPS6KB1, RPS6KL1, RPS7,
RPS8, RPS9, RPSA, RRAD, RRAS2, RREB1, RRM2B, RRP12, RRP15, RSF1, RSL1D1, RSL24D1, RSPH14, RSRC2, RSRP1, RTF1, RTN4, RTN4RL2, RUBCN, RUNDC3B, RUNX1, RUVBL1, RWDD3, RXRA, RYR3,
S100A2, S100A3, S100PBP, SAMD4A, SAMTOR, SAP18, SAP30BP, SAR1B, SARM1, SARS2, SASH1, SASS6, SATB2, SAV1, SBF2, SCAP, SCAPER, SCARB2, SCARF1, SCLY, SCN3A, SCN4B, SCNN1A, SCTR, SCUBE2,
SCYL3, SDC2, SDHAF4, SEC14L1, SEC16A, SEC22B, SEC31A, SEC61A1, SEC62, SECISBP2, SEL1L3, SELENOF, SELENOT, SELENOW, SEMA3C, SEMA3E, SEMA3F, SEMA4B, SEMA5A, SEMA6A, SEPTIN2, SEPTIN4, SEPTIN9, SERAC1, SERINC1,
SERINC4, SERINC5, SERP1, SERPINA4, SERPINB10, SERPINB13, SERPINB5, SERPINE1, SERPINF1, SERTAD2, SERTAD3, SESN1, SETD1B, SETD4, SETD6, SETX, SF3A3, SF3B2, SFN, SFPQ, SFXN4, SFXN5, SGF29, SGMS1, SGMS2,
SGSM1, SH2B3, SH3BGRL3, SH3BP4, SH3RF2, SH3TC1, SH3YL1, SHC1, SHC4, SHISA5, SHLD1, SHROOM2, SHROOM3, SIGLEC14, SIGLEC5, SIN3B, SINHCAF, SIPA1L1, SIPA1L3, SIRAL2, SKAP2, SKIC8, SKP1, SLC11A1, SLC12A1,
SLC13A5, SLC14A1, SLC16A10, SLC16A7, SLC17A5, SLC17A9, SLC18B1, SLC19A1, SLC1A2, SLC1A4, SLC1A5, SLC25A12, SLC25A16, SLC25A29, SLC25A3, SLC25A35, SLC25A36, SLC25A44, SLC25A45, SLC25A46, SLC27A3, SLC27A5, SLC28A1, SLC2A1, SLC2A9,
SLC30A10, SLC30A5, SLC30A6, SLC33A1, SLC36A1, SLC37A2, SLC37A3, SLC38A11, SLC38A9, SLC39A10, SLC39A11, SLC39A13, SLC39A9, SLC41A3, SLC43A2, SLC43A3, SLC46A1, SLC48A1, SLC4A1AP, SLC52A3, SLC5A6, SLC60A1, SLC67A1-AS, SLC68A1, SLC7A1,
SLC7A11, SLC7A6, SLC8B1, SLC9C2, SLCO1B7, SLFN12, SLMAP, SLX4IP, SLX9, SMAD3, SMAD7, SMARCA2, SMARCB1, SMARCC1, SMARCD2, SMG5, SMG6, SMYD5, SNAP23, SNAPIN, SNCA, SND1, SNN, SNRPB2, SNRPD3,
SNX10, SNX14, SNX15, SNX17, SNX5, SOD2, SORD, SOX6, SOX7, SP110, SP4, SP8, SPACA5, SPAG4, SPAG9, SPATA1, SPATA20, SPATA7, SPDL1, SPECC1L, SPG21, SPIDR, SPINK4, SPINK5, SPIRE1,
SPOP, SPPL3, SPRY4, SPTB, SRA1, SRBD1, SREBF2, SRI, SRP68, SRRM1, SRRM5, SRSF10, SRSF2, SRSF3, SRSF9, SSH3, SSR1, SSR4, ST13, ST3GAL1, ST3GAL3, ST3GAL4, ST6GALNAC2, STAC3, STAG2,
STAM, STAP1, STARD10, STARD4, STAT1, STAT3, STAT6, STAU2, STIL, STIM1, STIMATE, STIMATE-MUSTN1, STING1, STIP1, STK10, STK11, STK16, STK31, STK36, STN1, STON1, STON2, STOX2, STPG1, STRIP2,
STT3A, STT3B, STXBP1, STXBP3, STXBP6, STYK1, STYXL1, SUCO, SUGCT, SUGT1, SULF1, SULF2, SUPT7L, SUSD1, SUV39H2, SVIL, SYK, SYNC, SYNE1, SYNE2, SYNRG, SYS1, SYS1-DBNDD2, SYT12, SYT14,
SYT8, SYTL1, SZRD1, TACSTD2, TADA1, TAF1B, TAF7, TAFA2, TAGLN2, TAMM41, TAOK2, TAS2R1, TATDN1, TBC1D1, TBC1D17, TBC1D2, TBC1D30, TBC1D31, TBC1D5, TBC1D9, TBCA, TBCB, TBCD, TBL1X, TBL1XR1,
TBL3, TBPL1, TCF12, TCF4, TCF7, TCF7L2, TCIRG1, TCOF1, TEAD4, TECPR1, TEDC1, TEKT1, TEN1, TENM2, TEPSIN, TERT, TET1, TET2, TF, TFB2M, TFDP2, TFEC, TFF2, TG, TGFA,
TGS1, THADA, THAP8, THAP9, THBS1, THBS2, THEM6, THOC5, THOC6, THSD4, THTPA, TIA1, TIMM10, TIMM8B, TIPARP, TIPE1, TJAP1, TKFC, TKT, TLDC2, TLE3, TLK2, TLR3, TLR6, TM2D1,
TM7SF3, TM9SF4, TMBIM1, TMCC3, TMCO4, TMED1, TMED10, TMEM101, TMEM128, TMEM161B, TMEM165, TMEM18, TMEM183A, TMEM216, TMEM229B, TMEM230, TMEM232, TMEM237, TMEM253, TMEM266, TMEM33, TMEM39A, TMEM39B, TMEM40, TMEM67,
TMEM68, TMEM69, TMEM79, TMEM87A, TMEM94, TMEM95, TMF1, TMPRSS11E, TMPRSS15, TMUB2, TMX1, TNC, TNFAIP8, TNFRSF10B, TNFRSF9, TNFSF4, TNIK, TNIP2, TNK2, TNNT1, TNPO2, TNPO3, TOMM40L, TONSL, TOP1MT,
TOR1AIP1, TOX4, TP53, TP53I3, TP73, TPD52, TPGS1, TPM1, TPR, TPRG1, TPRX1, TRAC, TRAF3IP2, TRAF4, TRAF6, TRAJ10, TRAJ23, TRAJ24, TRAJ41, TRAJ47, TRAJ49, TRAJ50, TRAJ7, TRAPPC1, TRAPPC2L,
TRIAP1, TRIM22, TRIM25, TRIM26, TRIM29, TRIM31, TRIM32, TRIM36, TRIM41, TRIM5, TRIM55, TRIM67, TRIOBP, TRIP12, TRIP6, TRIT1, TRMT112, TRMT13, TRMT6, TRMT9B, TRPM1, TRPM7, TRPV2, TSC2, TSHZ1,
TSPAN1, TSPAN10, TSPAN14, TSPAN18, TSSK3, TSTD3P, TTC22, TTC5, TTC7A, TTLL11, TTLL12, TTLL4, TTLL5, TUBB6, TUBD1, TUBGCP3, TUSC1, TUT1, TWIST1, TXK, TXNL1, TXNRD1, TYK2, TYSND1, TYW2,
U2SURP, UBAP2L, UBASH3B, UBB, UBC, UBE2B, UBE2K, UBE2O, UBE2S, UBE3A, UBE3C, UBE4B, UBP1, UBQLN4, UBR4, UBTF, UBXN11, UBXN2A, UCHL3, UCK2, UFC1, UFD1, UFSP2, UGGT1, UGT1A6,
UGT2B7, UIMC1, ULBP2, UNC13D, UNC45A, UPF1, UPF2, UQCC1, UQCRQ, USE1, USO1, USP15, USP2, USP30, USP31, USP34, USP36, USP38, USP39, USP4, USP43, USP49, USP5, USP53, USP54,
USPL1, UTP15, UTP18, UTP3, UTRN, VAC14, VAMP8, VANGL1, VANGL2, VDR, VEGFA, VEPH1, VGLL4, VIT, VMA12, VMA22, VMP1, VPS18, VPS26B, VPS51, VPS52, VPS53, VPS54, VPS72, VPS9D1,
VTA1, VTI1A, VWA5B2, VWA7, VWF, WARS1, WDPCP, WDR1, WDR20, WDR25, WDR35, WDR43, WDR46, WDR59, WDR5B, WDR6, WDR62, WDR7, WDR74, WDR81, WDR89, WEE1, WFDC3, WNK1, WNT5B,
WNT7B, WRNIP1, WSB2, WTAP, XDH, XKR9, XKRX, XPNPEP1, XPNPEP3, XPO1, XPO5, XRCC3, XRN1, XXYLT1, XYLT2, YAE1, YAP1, YARS1, YBEY, YBX3, YJU2B, YOD1, YWHAQ, ZAR1L, ZBED5,
ZBED8L, ZBTB10, ZBTB17, ZBTB4, ZBTB40, ZBTB45, ZBTB48, ZBTB7C, ZC3H7A, ZCCHC4, ZCCHC7, ZDHHC14, ZDHHC4, ZDHHC5, ZEB2, ZFAND3, ZFAT, ZFHX2, ZFP36, ZFP36L1, ZFP62, ZFP91, ZFP91-CNTF, ZFYVE16, ZHX1,
ZHX1-C8orf76, ZHX2, ZMAT3, ZMAT5, ZMYM6, ZMYND12, ZNF106, ZNF121, ZNF175, ZNF182, ZNF195, ZNF219, ZNF221, ZNF23, ZNF25, ZNF266, ZNF277, ZNF280D, ZNF282, ZNF320, ZNF326, ZNF335, ZNF343, ZNF346, ZNF354B,
ZNF365, ZNF398, ZNF428, ZNF440, ZNF460, ZNF496, ZNF519, ZNF524, ZNF529, ZNF561, ZNF564, ZNF576, ZNF580, ZNF581, ZNF589, ZNF639, ZNF668, ZNF688, ZNF689, ZNF696, ZNF709, ZNF766, ZNF768, ZNF77, ZNF821,
ZNF823, ZNF83, ZNF860, ZNFX1, ZNRF3, ZRANB3, ZRSR2P1, ZSCAN2, ZSCAN32, ZSWIM8, ZSWIM9, ZZEF1
